Poloxalene
Homo sapiens, DSigDB

Evidence: text mining of abstracts

Genes named with it (32):
- TBX1 (T-box transcription factor 1): PMID 23305884, 23548862, 23746331, 20352708, 21323353
- TNF (tumor necrosis factor): PMID 24675438, 20499414, 20499414, 20337728, 20337728, 24466155
- ATP8A2 (ATPase phospholipid transporting 8A2): PMID 23943542, 20451605, 19815037, 21348299, 24021757, 20074598
- CD40LG (CD40 ligand): PMID 20187627, 21651299, 23210422, 20129623, 20566205, 23083493
- CYLD (CYLD lysine 63 deubiquitinase): PMID 24651920, 23608470, 23305884, 20797418, 22766291, 23374434
- FLT4 (fms related receptor tyrosine kinase 4): PMID 19969111, 24632539, 20132884, 20016371, 19235210, 23681592
- SLN (sarcolipin): PMID 19839712, 22794139, 21811889, 21128704, 22463845, 23477526
- NKTR (natural killer cell triggering receptor): PMID 22575781, 21616474, 19596093, 24853632, 23738755, 21561746
- MMP2 (matrix metallopeptidase 2): PMID 23467880, 23467880, 22595017, 21962816, 21074845
- USO1 (USO1 vesicle transport factor): PMID 22167875, 20573315, 20373770, 23167676, 21489759, 22445254
- CDT1 (chromatin licensing and DNA replication factor 1): PMID 21770706, 22076772, 22076772, 23643917, 23126604, 23126604
- EGF (epidermal growth factor): PMID 21115141, 21115139, 20725966, 23135823, 23942163
- LYZ (lysozyme): PMID 21621257, 20226857, 24585710, 23178385, 21809827, 20961363
- SLC25A16 (solute carrier family 25 member 16): PMID 23108412, 21453964, 22227605, 21590758, 22512083, 20797418
- ATP1B1 (ATPase Na+/K+ transporting subunit beta 1): PMID 23352909, 24239835, 24261922, 21348299, 22445254
- USH1G (USH1 protein network component sans): PMID 21863843, 21497823, 22928957, 23210422, 22575781, 24267335
- TWNK (twinkle mtDNA helicase): PMID 22575779, 23859816, 20167328, 19569222, 22012763, 23256509
- VEGFA (vascular endothelial growth factor A): PMID 20102749, 23706531, 22201997, 20417673, 24173662
- LDHA (lactate dehydrogenase A): PMID 20623517, 21919194, 23343334, 22392332, 23186154, 24950176
- CBFA2T2 (CBFA2/RUNX1 partner transcriptional co-repressor 2): PMID 20000432, 22188508, 24770745, 20623076, 23137298, 20863738
- ZNF469 (zinc finger protein 469): PMID 21861241, 23058050, 24268236, 23066185, 24076396
- DDX53 (DEAD-box helicase 53): PMID 20568000, 24384838, 23777915, 23009351, 22366483
- IFNAR1 (interferon alpha and beta receptor subunit 1): PMID 22188508, 22575779, 21667967, 23859816, 20167328, 19569222
- TRAPPC9 (trafficking protein particle complex subunit 9): PMID 23305884, 23910324, 23135823, 22902390, 21699067, 21699067
- IL6 (interleukin 6): PMID 21314886, 22907416, 23483440, 23409091, 20736797, 20736797
- GTF2A1L (general transcription factor IIA subunit 1 like): PMID 20207782, 24211657, 20666522, 21849723, 24180231, 24776671
- PCNA (proliferating cell nuclear antigen): PMID 22943691, 22809888, 22079539, 24416200, 24416200, 23680596
- DSC2 (desmocollin 2): PMID 20060455, 22766291, 20961494, 22202202, 23506246, 21601621
- INS (insulin): PMID 23858976, 21142090, 22124766, 24289080, 20823599, 24016855
- ALB (albumin): PMID 21286881, 20085337, 21803103, 21384761, 22159469, 24493834
- GJA1 (gap junction protein alpha 1): PMID 23876491, 23876491, 22427153, 22427153, 24466155
- DNER (delta/notch like EGF repeat containing): PMID 22358113, 23092250, 20465228, 21385520, 21854032, 21993361
